ILF3 (interleukin enhancer binding factor 3) (part 1 of 2)
Homo sapiens, TFLink, small- and large-scale evidence

Targets (4973):
A1BG, AAAS, AAMDC, AARS2, ABCA3, ABCA7, ABCB6, ABCB8, ABCB9, ABCD3, ABCF2, ABCF3, ABHD10, ABHD15, ABHD16A, ABHD17A, ABHD3, ABHD6, ABHD8, ABL1, ABL2, ABLIM2, ABLIM3, ABRAXAS1, ABT1,
ACAA1, ACACA, ACAD9, ACADM, ACADSB, ACADVL, ACAP3, ACAT2, ACBD5, ACCS, ACHE, ACIN1, ACO2, ACOT13, ACOX1, ACOX2, ACOX3, ACP1, ACP3, ACRV1, ACSF2, ACSF3, ACSL6, ACSM3, ACSS2,
ACTB, ACTG1, ACTMAP, ACTN4, ACTR2, ACTR3B, ACTR3C, ACVR1, ACVR2B, ACY1, ACYP2, ADA, ADAM17, ADAMTS10, ADAMTS3, ADAMTSL5, ADAP2, ADAR, ADARB1, ADAT1, ADAT3, ADCY7, ADCY9, ADD2, ADD3,
ADGRE3, ADGRF2P, ADGRF3, ADGRL1, ADGRV1, ADNP, ADPRHL1, ADPRM, ADRA1D, ADRM1, ADSL, ADSS1, ADSS2, AEBP2, AFF1, AFF4, AFG2B, AFG3L2, AFTPH, AGAP3, AGAP4, AGAP6, AGBL3, AGFG1, AGL,
AGO2, AGPAT1, AGPAT4, AGPAT5, AHCTF1, AHCY, AHCYL1, AHCYL2, AHDC1, AHI1, AHSA2P, AIDA, AIG1, AIMP1, AIMP2, AIRIM, AK1, AK4, AK6, AKAP1, AKAP10, AKAP17A, AKAP19, AKIRIN1, AKIRIN2,
AKR1B1, AKR1D1, AKR7A2, AKT2, AKTIP, ALAD, ALDH1A2, ALDH1B1, ALDH4A1, ALDH5A1, ALDH6A1, ALDH9A1, ALDOA, ALG10, ALG5, ALG8, ALKBH2, ALKBH3, ALKBH5, ALKBH6, ALKBH8, ALOX12B, ALOXE3, ALS2, AMBRA1,
AMD1, AMDHD2, AMHR2, AMMECR1, AMMECR1L, AMN1, AMPD2, AMPD3, ANAPC16, ANAPC5, ANAPC7, ANG, ANGEL1, ANGEL2, ANGPTL6, ANKHD1, ANKHD1-EIF4EBP3, ANKLE2, ANKRA2, ANKRD10, ANKRD11, ANKRD12, ANKRD13C, ANKRD13C-DT, ANKRD16,
ANKRD17, ANKRD23, ANKRD27, ANKRD28, ANKRD34A, ANKRD36, ANKRD36B, ANKRD39, ANKRD40, ANKRD52, ANKRD53, ANKS1A, ANKS3, ANKZF1, ANO10, ANO8, ANP32A, ANP32B, ANP32E, ANTXR2, ANXA2, ANXA4, ANXA5, ANXA6, AOC2,
AOPEP, AP1AR, AP1G1, AP1S1, AP2A2, AP3M2, AP4B1, AP4M1, AP5M1, AP5S1, APBB1, APC, APC2, APEH, APEX1, APH1A, APH1B, API5, APIP, APLF, APLP2, APOC1, APPBP2, APPL1, APRT,
AQP8, ARAF, ARAP1, AREG, ARF1, ARF4, ARF5, ARF6, ARFGAP3, ARFGEF1, ARFRP1, ARGLU1, ARHGAP1, ARHGAP12, ARHGAP17, ARHGAP21, ARHGAP22, ARHGAP25, ARHGAP28, ARHGAP4, ARHGAP40, ARHGAP45, ARHGDIA, ARHGEF10, ARHGEF12,
ARHGEF18, ARHGEF19, ARHGEF25, ARHGEF37, ARHGEF7, ARID1A, ARID1B, ARID2, ARID3A, ARID4A, ARID4B, ARID5A, ARIH2, ARK2N, ARL15, ARL2, ARL2-SNX15, ARL4A, ARL5A, ARL5B, ARL6IP1, ARL8A, ARL8B, ARMC1, ARMC5,
ARMC7, ARMH4, ARPC1B, ARPC2, ARPC4, ARPC4-TTLL3, ARPC5, ARRDC1, ARRDC2, ARRDC3, ARRDC4, ARSK, ARVCF, ASAH1, ASAH2B, ASB6, ASB7, ASB8, ASCC1, ASF1A, ASF1B, ASH2L, ASNS, ASPM, ASPSCR1,
ASTN2, ASXL1, ATAD1, ATAD2, ATAD5, ATF2, ATF5, ATF7-NPFF, ATF7IP, ATG101, ATG16L2, ATG2A, ATG3, ATG4B, ATG4C, ATG4D, ATG5, ATG7, ATG9A, ATL1, ATL2, ATM, ATOSA, ATOX1, ATP11B,
ATP13A1, ATP1A1, ATP1B1, ATP1B3, ATP23, ATP2B1, ATP2B4, ATP2C1, ATP5IF1, ATP5MC3, ATP5MF, ATP5MF-PTCD1, ATP5MJ, ATP5PF, ATP5PO, ATP6AP1L, ATP6V0A1, ATP6V0B, ATP6V0C, ATP6V1A, ATP6V1B2, ATP6V1E2, ATP6V1G1, ATP8A1, ATP8B2,
ATP8B3, ATPAF2, ATPSCKMT, ATR, ATRAID, ATXN2, ATXN2L, ATXN7L1, ATXN7L2, ATXN7L3, AURKAIP1, AURKB, AURKC, AVL9, AXDND1, AXIN1, B3GALNT2, B3GALT4, B3GNT5, B4GALNT1, B4GALT3, B4GALT7, B4GAT1, B9D1, B9D2,
BACH1, BAG2, BAG4, BAG6, BAHCC1, BAIAP2, BAMBI, BAP1, BARD1, BAX, BAZ1B, BAZ2A, BAZ2B, BBC3, BBS4, BBS5, BCAP29, BCAR1, BCAR3, BCAS2, BCAS3, BCAT1, BCCIP, BCDIN3D, BCKDK,
BCL2L11, BCL2L12, BCL2L2, BCL3, BCL6, BCL7A, BCL7B, BCL9L, BCO2, BCR, BDH2, BDP1, BECN1, BEST1, BEST3, BET1, BET1L, BEX2, BFAR, BHLHE40, BICD1, BICD2, BICRA, BIN1, BIN3,
BIRC2, BIRC5, BLCAP, BLOC1S3, BLTP3A, BLZF1, BMERB1, BMF, BMI1, BMP8A, BMP8B, BNIP1, BNIP2, BNIP3L, BOD1, BOD1L1, BOLA1, BORCS7, BORCS7-ASMT, BPGM, BRAF, BRAT1, BRCA1, BRCC3, BRD2,
BRD9, BRF1, BRF2, BRICD5, BRIX1, BROX, BRPF1, BRSK1, BRWD1, BSG, BTAF1, BTBD1, BTBD2, BTBD9, BTD, BTG1, BTG3, BTK, BTN2A2, BTN3A2, BTNL9, BUD13, BUD31, BYSL, C11orf21,
C11orf24, C11orf52, C11orf68, C11orf71, C11orf91, C11orf98, C12orf43, C12orf57, C14orf119, C15orf40, C15orf61, C17orf113, C17orf58, C17orf75, C18orf32, C19orf12, C19orf47, C19orf48P, C19orf81, C1orf105, C1orf167, C1orf174, C1orf198, C1orf52, C1orf53,
C1QL4, C1QTNF1, C1QTNF6, C1RL, C1S, C20orf203, C21orf58, C21orf91, C2CD2L, C2orf42, C4orf33, C4orf36, C4orf46, C5orf24, C5orf34, C6orf120, C6orf47, C6orf62, C8orf58, C8orf88, C9orf43, C9orf78, CA11, CA8, CABIN1,
CABLES2, CACFD1, CACNA1G, CACNA2D4, CACNB3, CAGE1, CALCOCO1, CALHM5, CALM1, CALM2, CALM3, CALR, CAMK1, CAMK2G, CAMKK2, CAMLG, CAMSAP1, CAMSAP2, CAMTA1, CAMTA2, CANX, CAPG, CAPN10, CAPN12, CAPN15,
CAPN5, CAPNS1, CAPRIN1, CAPRIN2, CAPZA1, CAPZA2, CAPZB, CARD8, CARHSP1, CARINH, CARMIL2, CARS2, CASC3, CASD1, CASKIN2, CASP3, CASP6, CASP9, CASS4, CASTOR3P, CAT, CAV1, CBFA2T2, CBFB, CBL,
CBR4, CBX1, CBX3, CBX4, CBX5, CBX8, CC2D2A, CCDC106, CCDC107, CCDC110, CCDC12, CCDC121, CCDC127, CCDC136, CCDC14, CCDC142, CCDC157, CCDC159, CCDC163, CCDC167, CCDC186, CCDC194, CCDC28A, CCDC28A-AS1, CCDC43,
CCDC47, CCDC57, CCDC61, CCDC63, CCDC7, CCDC71L, CCDC74A, CCDC83, CCDC85A, CCDC88B, CCDC9, CCDC90B, CCDC91, CCDC97, CCM2, CCN1, CCNC, CCND1, CCND2, CCND3, CCNDBP1, CCNE1, CCNE2, CCNG1, CCNG2,
CCNI, CCNT2, CCP110, CCPG1, CCRL2, CCSAP, CCSER2, CCT5, CCT6A, CCT6B, CCT7, CCZ1, CCZ1B, CD164, CD24, CD2BP2, CD320, CD52, CD55, CD59, CD68, CD70, CD79B, CD82, CDAN1,
CDC123, CDC14A, CDC20, CDC27, CDC37, CDC37L1, CDC42BPA, CDC42BPG, CDC42EP3, CDC42SE1, CDCA2, CDCA5, CDCA7, CDH24, CDK10, CDK11A, CDK11B, CDK12, CDK13, CDK14, CDK16, CDK5RAP1, CDK5RAP2, CDK5RAP3, CDK7,
CDK8, CDKL3, CDKN1A, CDKN1C, CDKN2C, CDKN2D, CDON, CDR2, CDT1, CDV3, CDYL, CEACAM7, CEBPG, CEBPZOS, CELF1, CEMP1, CENPA, CENPC, CENPE, CENPF, CENPL, CENPM, CENPN, CENPQ, CENPT,
CENPU, CENPV, CENPX, CEP131, CEP135, CEP162, CEP19, CEP350, CEP43, CEP44, CEP72, CEP78, CEP85, CEP95, CEPT1, CERS6, CETN3, CFAP119, CFAP161, CFAP206, CFAP210, CFAP221, CFAP263, CFAP418, CFAP69,
CFAP74, CFAP96, CFAP99, CFDP1, CFL1, CFLAR, CGB7, CGGBP1, CHAF1A, CHAF1B, CHCHD10, CHCHD2, CHCHD3, CHCHD4, CHCHD7, CHCT1, CHD1, CHD2, CHD3, CHD4, CHD6, CHD7, CHD8, CHD9, CHEK1,
CHERP, CHID1, CHIT1, CHKA, CHKB, CHLSN, CHML, CHMP1A, CHMP1B, CHMP2A, CHMP2B, CHMP6, CHMP7, CHRAC1, CHRNB1, CHST11, CHST12, CHST14, CHST2, CHTF18, CHTOP, CIAO1, CIAO3, CIB1, CIB2,
CIB4, CIC, CILK1, CIMIP6, CINP, CIPC, CIRBP, CIRSR, CISD1, CISD2, CITED2, CITED4, CIZ1, CKAP2L, CKS1B, CLASP1, CLASP2, CLCC1, CLCN3, CLCNKB, CLDN12, CLDN6, CLDND2, CLEC16A, CLHC1,
CLIC1, CLIC4, CLIP1, CLIP2, CLK1, CLN8, CLOCK, CLP1, CLPX, CLTB, CLUL1, CMC1, CMC2, CMPK1, CMTM3, CNBD2, CNGA4, CNIH2, CNN1, CNNM3, CNOT1, CNOT12, CNOT3, CNOT4, CNOT9,
CNPPD1, CNPY2, CNTD1, CNTROB, COA1, COA6, COA7, COCH, COG1, COG2, COG3, COG4, COIL, COL16A1, COL1A1, COL9A2, COLEC11, COLGALT1, COLGALT2, COMMD2, COMMD4, COMMD8, COMMD9, COMTD1, COP1,
COPB2, COPE, COPG1, COPS2, COPS3, COPS6, COPS7B, COPS8, COQ10A, COQ8B, CORO1A, CORO1B, CORO1C, CORO6, COX14, COX17, COX19, COX20, COX5A, COX7A2L, COX7C, COXFA4, COXFA4L3, CPAMD8, CPAP,
CPEB4, CPLANE2, CPNE1, CPNE5, CPNE7, CPSF1, CPSF3, CPT1B, CPTP, CR1L, CRAT, CRBN, CREB1, CREB3L1, CREB3L2, CREBBP, CREBL2, CREBZF, CRELD2, CREM, CRLF1, CRLF3, CRLS1, CROT, CRTAP,
CRTC1, CRTC2, CRYZL1, CS, CSF1, CSKMT, CSNK1A1, CSNK1D, CSNK1E, CSNK2B, CSTF2T, CSTPP1, CTBP2, CTCFL, CTDP1, CTDSP1, CTDSPL2, CTNNA1, CTNNB1, CTSB, CTSC, CTSD, CTSF, CTSV, CTTN,
CTTNBP2NL, CTXN1, CUL1, CUL4A, CUL5, CUL7, CUL9, CUX1, CWC22, CWC27, CXCL1, CXCL12, CXXC1, CXXC5, CYB561, CYB561A3, CYB5B, CYB5D1, CYB5R1, CYB5R4, CYBA, CYBC1, CYC1, CYCS, CYP20A1,
CYP2E1, CYP4A11, CYP4V2, CYP51A1, CYRIB, CYSRT1, CYTH1, CYTH3, CZIB, DAG1, DAGLB, DALRD3, DAO, DAP, DAPK2, DAPK3, DBF4, DBNDD1, DCAF11, DCAF12, DCAF16, DCAF17, DCAF6, DCAF7, DCAF8,
DCAKD, DCK, DCLRE1B, DCLRE1C, DCP2, DCTD, DCTN1, DCTN2, DCTN5, DCUN1D3, DCUN1D4, DCUN1D5, DCXR, DDAH2, DDB1, DDHD2, DDIT4, DDOST, DDX1, DDX17, DDX19A, DDX19B, DDX23, DDX27, DDX39B,
DDX3X, DDX41, DDX42, DDX46, DDX49, DDX50, DDX52, DDX55, DDX56, DDX59, DDX6, DEAF1, DECR1, DECR2, DEDD2, DEF6, DEF8, DEFB133, DEK, DENND1B, DENND4A, DENND4B, DENND5A, DENND6A, DEPDC1,
DEPDC4, DEPDC5, DEPDC7, DESI2, DEXI, DFFA, DGAT1, DGAT2, DGCR2, DGCR6L, DGCR8, DGKQ, DGLUCY, DHCR24, DHCR7, DHDDS, DHFR, DHPS, DHRS11, DHRS13, DHRS4, DHX16, DHX29, DHX30, DHX33,
DHX34, DHX37, DHX40, DIABLO, DIAPH1, DIDO1, DIP2B, DIPK1A, DIPK2A, DISP2, DISP3, DIXDC1, DKC1, DKKL1, DLAT, DLD, DLG1, DLG4, DLGAP4, DLL1, DMAC2, DMAP1, DMBX1, DMGDH, DMPK,
DMXL1, DMXL2, DNA2, DNAAF1, DNAAF10, DNAAF19, DNAAF3, DNAAF8, DNAH3, DNAH8, DNAI4, DNAJB1, DNAJB11, DNAJB12, DNAJB14, DNAJB4, DNAJB6, DNAJB9, DNAJC12, DNAJC16, DNAJC24, DNAJC5, DNAJC6, DNHD1, DNM1,
DNM1L, DNM2, DNM3, DNMT3A, DNMT3B, DNPH1, DOC2A, DOCK4, DOHH, DOK1, DOLK, DOLPP1, DONSON, DOP1B, DOT1L, DPAGT1, DPF2, DPH2, DPH5, DPH6, DPH7, DPM2, DPP3, DPP8, DPP9,
DPY19L4, DPY30, DPYSL2, DQX1, DR1, DRAM1, DRAM2, DRAP1, DRC4, DSC2, DSCC1, DSE, DTWD2, DUS2, DUSP13B, DUSP14, DUSP16, DUSP19, DUSP22, DUT, DVL1, DVL2, DXO, DYNC1I2, DYNC1LI2,
DYNC2I1, DYNC2I2, DYNLRB1, DYNLRB2, DYNLT2B, DYNLT4, DYRK1A, DYRK2, DYRK3, E2F2, E2F3, E2F6, E2F8, EARS2, EBP, ECE1, ECH1, ECHDC2, ECHDC3, ECI2, ECPAS, ECT2, EDARADD, EDC3, EDEM1,
EDF1, EDRF1, EEA1, EEF1A1, EEF1AKMT2, EEF1B2, EEF1D, EEF1E1, EEF1E1-BLOC1S5, EEF2, EEF2K, EEF2KMT, EEFSEC, EEIG1, EEIG2, EFCAB12, EFCAB13, EFCAB14, EFEMP2, EFHC1, EFNA1, EFNA4, EFTUD2, EGFL7, EGLN2,
EHBP1, EHD1, EHD2, EHMT1, EHMT2, EID2, EIF1, EIF1AX, EIF1B, EIF2A, EIF2AK4, EIF2B1, EIF2B5, EIF2D, EIF2S2, EIF2S3, EIF3E, EIF3H, EIF3J, EIF4A1, EIF4A2, EIF4B, EIF4E, EIF4EBP1, EIF4EBP3,
EIF4G3, EIF4H, EIF5, EIF5A, EIF5B, EIPR1, ELAVL1, ELF1, ELF2, ELK4, ELL, ELL2, ELOA, ELOB, ELOC, ELOF1, ELOVL1, ELOVL5, ELOVL7, ELP2, ELP3, ELP6, EMC1, EMC4, EMC7,
EMD, EME1, EME2, EMG1, EML2, EML6, ENDOD1, ENDOV, ENGASE, ENKUR, ENO3, ENOPH1, ENOX2, ENPP3, ENSA, ENTPD4, ENTPD6, ENTPD8, ENTR1, ENTREP3, ENY2, EOLA1, EOLA2, EP300, EP400P1,
EPAS1, EPB41L4B, EPB41L5, EPC1, EPC2, EPHB3, EPHB4, EPHX1, EPHX2, EPN1, EPN2, EPRS1, ERAP1, ERBIN, ERCC1, ERCC2, ERCC3, ERCC6L2, ERCC8, ERF, ERH, ERI2, ERMAP, ERMP1, ERN1,
ERP29, ESCO1, ESPL1, ESPN, ESR2, ESYT1, ESYT2, ETF1, ETFB, ETFDH, ETHE1, ETS2, ETV1, ETV2, ETV4, EVA1B, EVI5, EXO1, EXOC2, EXOC5, EXOSC3, EXOSC4, EXOSC6, EXOSC8, EXOSC9,
EXPH5, EXT2, EXTL3, EYA3, EZH1, EZH2, EZR, F2R, FAAP20, FABP3, FADD, FADS1, FADS2, FADS3, FAHD1, FAM111A, FAM114A2, FAM117A, FAM117B, FAM120B, FAM131A, FAM133B, FAM135A, FAM13A, FAM13B,
FAM168B, FAM174C, FAM187A, FAM193A, FAM193B, FAM20B, FAM216A, FAM219B, FAM220A, FAM222B, FAM228B, FAM3A, FAM43A, FAM47E, FAM53C, FAM78A, FAM91A1, FANCA, FANCC, FAR1, FARP2, FARS2, FARSA, FASN, FASTKD3,
FASTKD4, FAU, FAXDC2, FBF1, FBH1, FBRS, FBXL12, FBXL16, FBXL18, FBXL19, FBXL2, FBXL20, FBXL3, FBXL5, FBXL6, FBXL8, FBXL9P, FBXO11, FBXO24, FBXO28, FBXO30, FBXO31, FBXO33, FBXO4, FBXO45,
FBXO48, FBXO6, FBXO8, FBXW11, FBXW2, FBXW9, FCGRT, FCHO1, FCHO2, FDPS, FDX2, FDXR, FEM1A, FERMT3, FES, FGD6, FGF11, FGF18, FGF22, FGF5, FGF8, FGFR1, FGFR1OP2, FGFR4, FHIP1B,
FIBP, FIGNL1, FILIP1L, FIP1L1, FIS1, FIZ1, FKBP14, FKBP15, FKBP1A, FKBP2, FKBP5, FKBPL, FLAD1, FLCN, FLII, FLNA, FLOT2, FLT3LG, FLYWCH1, FMC1, FMNL3, FMO5, FNBP4, FNDC11, FNDC5,
FNTA, FOSB, FOSL1, FOSL2, FOXA1, FOXA3, FOXJ1, FOXJ2, FOXJ3, FOXL2NB, FOXN2, FOXO3, FOXO4, FOXP4, FOXRED1, FPGS, FRMD4A, FRS2, FRS3, FSD1, FSIP1, FTCDNL1, FTL, FTO, FUBP1,
FUNDC1, FUS, FUZ, FXYD6, FYTTD1, FZD1, FZD2, FZD4, FZR1, G3BP1, G3BP2, G6PC3, GAA, GAB1, GABARAPL2, GABPA, GABPB2, GABRE, GADD45A, GADD45B, GADD45GIP1, GAL3ST1, GAL3ST4, GALE, GALK2,
GALNS, GALNT10, GALNT11, GALNT2, GANAB, GANC, GAPVD1, GAREM2, GARS1, GART, GASK1B, GATA2, GATAD1, GATAD2A, GATAD2B, GATD1, GATM, GBA1, GBF1, GBGT1, GCAT, GCFC2, GCHFR, GCLM, GCN1,
GDAP1, GDE1, GDF11, GDI2, GDPD5, GEMIN7, GEMIN8, GET1, GET3, GET4, GFER, GFI1B, GFOD1, GFPT1, GFPT2, GGA3, GGCT, GGNBP2, GGPS1, GHDC, GHRHR, GID4, GINM1, GIPC2, GIT1,
GIT2, GLA, GLB1L, GLCCI1, GLCE, GLI1, GLI4, GLIS2, GLMN, GLO1, GLOD4, GLOD5, GLRX2, GLT8D2, GLUL, GMEB2, GMNN, GMPPA, GMPPB, GMPR, GNA13, GNAI2, GNAT2, GNAZ, GNB1L,
GNB2, GNL3, GNPDA1, GNPDA2, GNPNAT1, GOLGA2, GOLGA3, GOLGA8B, GOLIM4, GOPC, GORAB, GORASP2, GOSR2, GOT1, GOT2, GP6, GPAA1, GPANK1, GPAT4, GPBP1, GPC5, GPCPD1, GPD1L, GPER1, GPHRA,
GPI, GPLD1, GPN1, GPN2, GPN3, GPNMB, GPR108, GPR137C, GPR155, GPR158, GPR160, GPR176, GPR21, GPRC5A, GPRIN1, GPSM2, GPSM3, GPT2, GRAMD1A, GRAMD2A, GRB2, GRHL1, GRINA, GRM7, GRN,
GRPEL1, GRSF1, GSDMA, GSDME, GSE1, GSK3A, GSR, GSTA4, GSTCD, GSTM2, GSTM4, GSTP1, GTF2A2, GTF2B, GTF2E1, GTF2E2, GTF2H2C, GTF2H3, GTF2H4, GTF2I, GTF2IRD1, GTF3A, GTF3C1, GTPBP10, GTPBP3,
GTPBP4, GUCD1, GUSB, GYPB, GYPE, GYS1, H1-10, H1-2, H1-4, H2AC11, H2AC12, H2AC20, H2AC21, H2AC25, H2AC4, H2AC6, H2AX, H2AZ1, H2AZ2, H2BC12, H2BC15, H2BC17, H2BC18, H2BC21, H2BC4,
H2BC5, H3-3A, H3C1, H4C1, H6PD, HACE1, HACL1, HADH, HAGH, HASPIN, HAT1, HAUS2, HAUS4, HBE1, HBG2, HBM, HBP1, HBS1L, HCFC1R1, HCFC2, HCRTR1, HDAC11, HDAC3, HDAC4, HDAC5,
HDAC6, HDAC7, HDAC8, HDGF, HDHD3, HDIP1, HDLBP, HEATR6, HEBP2, HECTD1, HECTD3, HECTD4, HEPACAM2, HERC1, HERC3, HERC4, HERPUD1, HERPUD2, HES4, HESX1, HEXD, HEXIM1, HEXIM2, HEYL, HGH1,
HIBCH, HIF1A, HIGD2B, HIKESHI, HILPDA, HINFP, HINT2, HIP1, HIPK1, HIRA, HK1, HLA-DMA, HLA-DQA1, HLA-DRA, HLA-DRB1, HLCS, HLTF, HM13, HMBS, HMG20A, HMG20B, HMGA1, HMGB2, HMGCL, HMGCR,
HMGCS1, HMGN1, HMGN2, HMGN4, HMGXB4, HMMR, HNRNPA0, HNRNPA1, HNRNPA2B1, HNRNPA3, HNRNPAB, HNRNPD, HNRNPDL, HNRNPF, HNRNPH1, HNRNPH2, HNRNPH3, HNRNPK, HNRNPL, HNRNPLL, HNRNPR, HNRNPU, HNRNPUL1, HOMER1, HOMER2,
HOMEZ, HOXA6, HOXB5, HOXB6, HOXC5, HP1BP3, HPN, HPS3, HPS6, HPX, HRC, HS2ST1, HSD11B1L, HSD17B11, HSD17B6, HSD17B7, HSDL1, HSF2BP, HSP90AA1, HSP90B1, HSPA13, HSPA1A, HSPA1B, HSPA1L, HSPA4,
HSPA4L, HSPA8, HSPB1, HSPBAP1, HSPD1, HSPE1, HSPE1-MOB4, HTATIP2, HTR5A, HTT, HUS1, HYAL2, HYAL3, HYCC2, HYKK, HYOU1, IARS1, IBA57, IBTK, ICA1, ICE1, ID1, ID2, ID3, IDE,
IDH3B, IDI1, IDUA, IER2, IER5, IFFO2, IFI27L1, IFI35, IFITM1, IFNAR1, IFT172, IFT20, IFT25, IFT38, IFT46, IFT52, IFT80, IGBP1, IGF2BP1, IGF2BP2, IGF2BP3, IGF2R, IGFBP4, IGFL4, IGLJ3,
IGLV1-47, IGLV1-51, IGLV2-33, IGLV3-19, IGLV6-57, IGLV9-49, IGSF1, IGSF9, IKBKB, IKBKE, IKZF5, IL10RB, IL12A, IL12B, IL15RA, IL17RA, IL18R1, IL1R1, IL2, IL5, ILF2, ILK, IMMP2L, IMMT, IMP4,
IMPDH2, INAFM1, ING1, INKA1, INKA2, INO80B, INO80B-WBP1, INO80C, INO80D, INPP5E, INPP5K, INPPL1, INSIG1, INSIG2, INTS10, INTS11, INTS12, INTS13, INTS6, INTS7, INTS8, IPMK, IPO4, IPO5, IPO7,
IQCC, IQCE, IRAK1, IRF2BP1, IRF3, IRF6, IRF7, IRF9, IRGQ, ISCA1, ISCU, ISG15, ISG20, ISG20L2, ISL2, ISLR2, ISOC1, ISOC2, IST1, ISY1, ITFG2, ITGA10, ITGA2B, ITGA5, ITGAE,
ITGAV, ITGB1, ITGB1BP1, ITGB1BP2, ITGB2, ITGB4, ITPKA, ITPRID2, ITSN1, IWS1, IZUMO1, JADE2, JAG2, JARID2, JMJD1C, JMJD4, JMJD6, JMJD8, JMY, JPT1, JTB, JUNB, JUND, JUP, KANK2,
KANSL1, KANSL2, KARS1, KAT2B, KAT5, KAT6A, KAT6B, KAT7, KAT8, KATNAL1, KATNBL1, KATNIP, KBTBD4, KCNJ11, KCNJ6, KCNK1, KCNQ2, KCNQ4, KCNRG, KCP, KCTD10, KCTD11, KCTD15, KCTD18, KCTD19,
KCTD3, KCTD6, KCTD7, KCTD9, KDELR1, KDELR2, KDELR3, KDM1A, KDM2A, KDM2B, KDM3B, KDM4A, KDM4B, KDM5A, KDM5B, KDM5C, KDM6A, KDM6B, KHDC4, KHDRBS1, KHSRP, KIAA0513, KIAA0825, KIAA1143, KIAA1191,
KIAA1671, KIAA2013, KIF11, KIF13A, KIF13B, KIF15, KIF18B, KIF1B, KIF22, KIF23, KIF3A, KIF5C, KIF9, KIFC2, KIFC3, KISS1R, KLC1, KLC4, KLF13, KLF6, KLHDC1, KLHDC10, KLHDC3, KLHDC8B, KLHL17,
KLHL20, KLHL21, KLHL23, KLHL24, KLHL36, KMO, KMT2C, KMT2D, KMT2E, KMT5A, KMT5B, KMT5C, KNTC1, KPNA2, KPNA4, KPNA5, KRABD2, KRABD3, KRABD5, KRT10, KRT18, KRT8, KSR1, KYAT1, LACTB2,
LAMP1, LAMTOR1, LAMTOR2, LAMTOR4, LAMTOR5, LANCL2, LAP3, LARP1, LARP1B, LARP4B, LASP1, LATS1, LBH, LBR, LBX2, LCA5, LCLAT1, LCMT2, LCN15, LCP1, LDAF1, LDB1, LDLR, LDLRAP1, LEF1,
LEMD3, LENG1, LENG8, LEO1, LEPR, LEPROT, LEPROTL1, LETM2, LFNG, LHFPL4, LIMA1, LIMCH1, LIMD1, LIMK1, LIMK2, LIMS1, LIN52, LIN7B, LIN7C, LIN9, LINGO1, LINS1, LIPE, LIPT1, LLGL2,
LMBR1, LMNA, LMNB1, LMNB2, LMO4, LMOD1, LMTK2, LNP1, LOC102724159, LONP2, LOXL3, LPAR5, LPCAT2, LPCAT4, LPGAT1, LPIN2, LPIN3, LPXN, LRBA, LRCH3, LRCH4, LRP1, LRP10, LRP12, LRP3,
LRP6, LRPAP1, LRPPRC, LRR1, LRRC14, LRRC36, LRRC37A3, LRRC42, LRRC45, LRRC46, LRRC47, LRRC57, LRRC59, LRRC71, LRRC8A, LRRC8B, LRRC8C, LRRC8D, LRRC8E, LRRCC1, LRRFIP2, LRSAM1, LRTOMT, LSM1, LSM11,
LSM14A, LSM14B, LSM2, LSM5, LSM8, LSP1, LSR, LSS, LTAP1, LTBP1, LTBP2, LTBP3, LTBP4, LTBR, LTN1, LTO1, LUC7L3, LURAP1, LY6G5C, LYAR, LYL1, LYRM1, LYRM2, LYRM9, LYSMD1,
LYSMD3, LZIC, LZTR1, LZTS2, MACF1, MACO1, MACROH2A1, MAD1L1, MAD2L1BP, MADCAM1, MADD, MAF1, MAFA, MAFF, MAFG, MAG, MAGOH, MAGOHB, MAK, MAML1, MAML3, MAN1A2, MAN1B1, MAN2A2, MAN2B2,
MAN2C1, MANBA, MANEAL, MANF, MAP1A, MAP1LC3B2, MAP2K2, MAP3K12, MAP3K2, MAP3K20, MAP3K3, MAP3K7, MAP4, MAP4K1, MAP4K2, MAP4K3, MAP4K5, MAP7D1, MAPDA, MAPK1, MAPK14, MAPK3, MAPK7, MAPK8IP3, MAPKAP1,
MAPKBP1, MAPRE1, MAPT, MARCHF10, MARCHF2, MARCHF6, MARCHF7, MARCHF8, MARF1, MARK4, MARS1, MAST1, MAT2A, MATCAP1, MATCAP2, MATN1, MAU2, MBD1, MBD3, MBD3L1, MBD4, MBD5, MBD6, MBIP, MBNL1,
MBOAT2, MBTD1, MBTPS1, MBTPS2, MCCC2, MCFD2, MCM3AP, MCM4, MCM7, MCM9, MCMBP, MCOLN1, MCRIP1, MCRIP2, MCTP1, MCU, MCUR1, MDC1, MDH2, MDM2, MEAF6, MECR, MED13, MED15, MED16,
MED17, MED18, MED20, MED21, MED23, MED24, MED26, MED27, MED29, MED4, MED9, MEF2A, MEF2B, MEF2C, MEF2D, MEIOB, MEIS2, MELTF, MEMO1, MESD, METAP1, METTL13, METTL15, METTL25B, METTL2A,
METTL4, METTL5, METTL8, METTL9, MEX3A, MEX3B, MFAP3, MFN1, MFN2, MFSD11, MFSD12, MGAT1, MGAT4B, MGRN1, MIA2, MIA3, MIB1, MIB2, MICAL1, MICAL2, MICAL3, MICB, MICOS10, MICOS10-NBL1, MICU2,
MIDN, MIEN1, MIF, MIF4GD, MIGA2, MINDY2, MINDY4, MIPOL1, MIS18BP1, MISFA, MISO1, MITD1, MKKS, MKLN1, MKNK1, MKNK2, MKRN1, MKRN2, MKRN3, MKS1, MLEC, MLF1, MLLT10, MLXIPL, MMACHC,
MMD, MMP11, MMP24OS, MMS19, MMS22L, MMUT, MNAT1, MNX1, MOB4, MOCOS, MOCS2, MOGS, MON1A, MON2, MORC2, MORF4L1, MORF4L2, MORN4, MOV10, MPC1, MPC2, MPDU1, MPG, MPHOSPH10, MPHOSPH8,
MPHOSPH9, MPLKIP, MPND, MPP1, MPPE1, MPST, MPV17, MPZ, MPZL1, MRFAP1, MRGBP, MRM3, MRNIP, MRPL10, MRPL12, MRPL13, MRPL15, MRPL16, MRPL17, MRPL18, MRPL19, MRPL2, MRPL22, MRPL24, MRPL27,
MRPL28, MRPL30, MRPL32, MRPL33, MRPL34, MRPL39, MRPL4, MRPL40, MRPL42, MRPL43, MRPL45, MRPL46, MRPL47, MRPL48, MRPL49, MRPL51, MRPL57, MRPL9, MRPS11, MRPS12, MRPS18A, MRPS18B, MRPS21, MRPS23, MRPS24,
MRPS25, MRPS26, MRPS27, MRPS28, MRPS31, MRPS33, MRPS34, MRPS35, MRPS5, MRPS6, MRPS9, MRRF, MRS2, MRTFB, MRTO4, MSANTD2, MSH3, MSH4, MSH5, MSH6, MSL1, MSL3, MSMO1, MSMP, MSRB1,
MST1, MT1X, MT2A, MTA2, MTA3, MTBP, MTCH1, MTCH2, MTCL1, MTCL2, MTDH, MTERF1, MTF1, MTF2, MTFR2, MTG1, MTG2, MTHFD1L, MTHFD2, MTHFS, MTM1, MTMR10, MTMR12, MTMR2, MTMR3,
MTMR4, MTMR9, MTO1, MTOR, MTPAP, MTPN, MTR, MTREX, MTRF1L, MTRFR, MTRR, MTX1, MUL1, MUS81, MVB12A, MX1, MXD1, MXD3, MXD4, MYADM, MYB, MYBPHL, MYC, MYCBP, MYCL,
MYDGF, MYEOV, MYH9, MYL11, MYL12A, MYL12B, MYL4, MYL6, MYL6B, MYLIP, MYO18A, MYO18B, MYO1C, MYO7A, MYPOP, MYSM1, MZF1, MZT2B, N4BP2L2, NAA15, NAA16, NAA20, NAA25, NAA38, NAA50
